# sterol desaturase activity

Organism: Gallus gallus
Source: Gene Ontology annotations
Aspect: molecular function
Evidence codes: IEA electronic annotation

Catalysis of the introduction of a double bond into a sterol molecule.

Genes annotated directly (1):
- SC5D (sterol-C5-desaturase): enables, IEA

Identifier: GO:0070704
Parent terms: is a oxidoreductase activity, acting on paired donors, with oxidation of a pair of donors resulting in the reduction of molecular oxygen to two molecules of water
Child terms with annotated genes: C-5 sterol desaturase activity (1); delta7-sterol 5(6)-desaturase activity (1)
